# Sequence-specific mRNA Binding (GO:1990825)

Organism: Homo sapiens
Source: Enrichr library GO Molecular Function 2026
Set type: genes annotated to a Gene Ontology molecular function
Resource: http://www.geneontology.org/

Genes (13):
- LIN28A (lin-28 RNA binding posttranscriptional regulator A)
- NOVA2 (NOVA alternative splicing regulator 2)
- SSB (small RNA binding exonuclease protection factor La)
- TYMS (thymidylate synthetase)
- L1TD1 (LINE1 type transposase domain containing 1)
- NOVA1 (NOVA alternative splicing regulator 1)
- DHFR (dihydrofolate reductase)
- FMR1 (fragile X messenger ribonucleoprotein 1)
- RBM24 (RNA binding motif protein 24)
- LARP6 (La ribonucleoprotein 6, translational regulator)
- SHFL (shiftless antiviral inhibitor of ribosomal frameshifting)
- ETF1 (eukaryotic translation termination factor 1)
- DHX9 (DExH-box helicase 9)
